MUD2
Saccharomyces cerevisiae, YeastEnrichr library PPI Hubs BioGRID 2018

Set type: interaction partners of the named gene

Genes (58):
ATG17, BRE5, CBC2, CCDC33, CCR4, CLF1, CUS1, DED1, DHH1, DVL2, EBS1, ECM16, GOLGA2, HSH155, IST3, KHDRBS2, LSM12, LUC7, MER1, MIG1, MPT5, MSL5, MUD1, NAM8, NOP14,
NPL3, PAB1, PAT1, PBP1, PBP2, PRP11, PRP39, PRP40, PRP42, PRP43, PUF3, RBMY1F, RPC82, RSC2, SET2, SKY1, SLA1, SMD1, SMD2, SMY2, SNP1, SNU56, SNU71, SSB2, STO1,
SWI1, SYH1, TIF4631, TIF4632, UBP3, XRN1, YHC1, YRA1
